# positive regulation of dermatome development

Organism: Mus musculus
Source: Gene Ontology annotations
Aspect: biological process
Evidence codes: IEA electronic annotation; ISO sequence orthology; ISS sequence or structural similarity

Any process that increases the rate, frequency, or extent of the progression of the dermatome over time, from its initial formation to the mature structure. The dermatome is the portion of a somite that will form skin.

Genes annotated directly (3):
- Wnt1 (WNT family member 1): involved in, IEA; ISO
- Wnt3a (WNT family member 3A): involved in, IEA; ISO
- Wnt4 (WNT family member 4): involved in, IEA; ISO; ISS PMID:10654605

Identifier: GO:0061184
Parent terms: is a positive regulation of embryonic development; is a regulation of dermatome development
Regulates: positively regulates dermatome development
